Organism: Homo sapiens
Source: ChEA3 tissue library, upper GI
Content: genes co-expressed with the factor in samples of this tissue

Co-expressed genes (300):
RP11-540D14.8 FASTKD4 H2AC4 ICAM5 FEM1B NBPF10 STAT5B TMEM170B SLC43A3 PPP1R14D DDX39B RABGGTB TRO RGPD8 GNPTAB BLTP3A NOP56 PCARE NR2C2 HPS6 SIAE TLDC2 NPM1P14 NOP58 MTND5P12
TEX101 ZMYM2 RPL3 SNX18P24 PKHD1L1 NDUFS7 PVRIG LLNLF-173C4.1 UBAP2L RP5-877J2.1 SRSF5 RP11-514O12.4 PCGF5 CTD-2554C21.1 DKC1 SCAND3 FSD2 WBP1 GNL3 AC069282.6 ADCY9 RBMX LY75-CD302 ADRB2 BMPR1AP1
AC007325.3 AC023491.1 ANKRD26P4 NLRP6 CPNE9 ZNF75A RP11-392A14.9 CICP3 HNRNPKP2 RNF17 CTD-2015B23.2 RP11-26H16.4 PGGT1BP1 RACK1 NPIPB8 SPRR2G UBAP2 PCNPP5 TGM7 IL18R1 CSKMT NPM1P34 PROS2P CHCHD4P3 RP11-20I23.3
RP4-781L3.1 AKR1B10P1 TAS1R1 AC125238.2 LRRK2 CAP1P2 RP11-397P13.6 RP4-539M6.18 MTND6P2 RP5-1055C14.6 VDAC2P3 GSTP1P1 MTND4LP30 SLC46A2 BNIP3P4 DNM1P47 SNX18P12 RP11-599B13.9 TMSB4Y MBOAT1 ACTL10 PDCD6IPP1 HINT3 RPTN RP11-296P7.4
EEF1A1P3 MTRNR2L4 HERC2P10 CYP2A6 VMP1 BX255923.2 PIGCP1 SIT1 FZD4 ZC2HC1B CLNS1AP1 TAF1D AC112497.1 RANBP1 FTH1P21 AC006539.3 TNFRSF10D RP11-45M22.4 GPAT3 RP11-701H24.9 FAM204BP AGTR1 MUS81 EIF4A2 FCRLB
CDC5L EWSR1 KRT27 RP4-576H24.4 CTC-518B2.8 TPI1P3 GAPDHP49 SETP5 CTD-3105H18.16 RP4-725G10.3 CCAR1 NPC1 EDEM1 SNHG32 AC069368.3 PHB2 KCNG3 SPRR4 RPL23A CXCL13 AC004951.5 RP11-493G17.4 RPL17 RP11-390P2.2 ALOXE3
RPL4 CTD-3148I10.9 ZNF638 RNF169 RGS9BP PIK3R5 CTC1 TMC5 H2AC21 RPS10P3 HES7 CBX3P9 ELK4 RBMS1P1 C2orf42 STARD8 AC009014.3 C10orf105 TGFBR1 H4C16 ACP2 HNRNPA3P7 PCDHGA11 GCH1 ZNF319
TCAF1P1 PODXL YY1AP1 AC009065.1 SYS1-DBNDD2 DNASE1L1 MRC1 DPY19L1P2 H4C5 ITGB1BP2 ACP5 FAR2P4 MAGED4 RNF224 RP11-12A20.4 ZC3H11B MTATP6P2 EHD2 RPS10-NUDT3 C19orf48P MAT2A DNAJB12 C2 MTND2P28 TMEM107
CTD-3138B18.4 COX7C H2AC11 ZNF324B RP4-775C13.1 GIMAP8 PKD1P5 PTPN18 ZGPAT NOP53 IL24 EIF4G2 TMEM45B SPPL2B IPO7P1 MROH7-TTC4 SLC10A6 ACOX1 RPL23AP17 SLC34A3 SNX18P7 SLC16A11 RAPH1 ABHD17C GBP2
THBD H2BC21 ZPR1 RP11-632K20.7 CYP2D7 FMN1 CHADL MOGS SHF F8 RASSF5 UST EIF4A1 RPL6P27 KCNAB1 TPI1P1 MIDN PROK2 NIF3L1 C4B_2 S100A7A POM121B PLCB3 SAP30L AC007318.5
PLB1 DDX3X BRAT1 SORL1 TNFRSF10C ATL2 UTY SPRR2F MED23 DPP9 TESK1 USP31 CTD-2207O23.3 RP11-371A22.1 ANKRD20A9P KLHL11 TAS1R3 SLC26A1 TEPSIN AL513122.2 HSPA8P8 KLHL2P1 ALOX12B CRY2 TACR2
SLC22A23 ABCF3 NEK8 CIMAP2 ZNF133 MTND5P11 CILP WDFY2 CORO6 RP11-174O3.3 ADD1 SCUBE2 PLEKHM1 CSF2RB MAP3K5 CDS2 MAPK9 ATP13A3 FCGR2C NOTCH2 AFF4 SACK1A SPMAP2 CITED4 FRRS1

Transcription factor: SETDB1 (SET domain bifurcated histone lysine methyltransferase 1)
